Organism: Homo sapiens
Source: Harmonizome dataset Sanger Dependency Map Cancer Cell Line Proteomics
Set type: cell line
Association: gene-cell line associations by differential expression of genes across cell lines
Measurement: protein expression by mass spectrometry

Higher abundance (98):
AATF ACAD9 ACO2 ARMC6 C1QBP CBR4 CISD1 CLYBL COA7 CPT2 CWF19L2 DAAM1 DARS2 DHRS1 DHRS7 DLAT DLD DLST DNAJC19 DPYSL4 EEIG2 FAM162A FBXO11 G6PD GADD45GIP1
GAR1 GATC GLUD1 GM2A GNL3 HINT3 HSD17B8 IDH3A IDH3G IGF1R IGF2BP2 IK JMJD7 L2HGDH LOC105371745 MBP MET MFAP1 MIMS1 MIPEP MRM1 MRPL12 MRPL40 MRPL49 MRPL50
MRPL54 MRPL57 MRPS18C MRPS25 MRPS31 MTDH NDUFA8 NDUFAB1 NFKB2 NGDN NHP2 NR4A2 NUBPL NUCLEOLIN OPA1 PABPN1 PAM16 PLXNA1 PNISR POP1 PTPRK RAP2B RBM27 REPIN1 RPF2
RPRD1B RRP1B RRS1 RTN4IP1 SCUBE1 SDC1 SLC20A2 SLIRP SNAP23 SNF8 SNRPC SRC TCOF1 TFB1M TIMM13 TIMM8A TIMM9 TMX1 TP53BP1 TXNRD2 VDAC3 WDR55 YBX3

Lower abundance (97):
ACSM4, ADISSP, AGAP3, AIF1L, AMDHD2, AMFR, ANTXR1, ARFGAP3, ARHGEF1, ASB2, ASB6, ATP7A, BAG1, BRAT1, C3, CAAP1, CBLB, CENPB, CEP131, CHEK2, CHMP2A, CHTOP, CNN3, COG6, COL10A1,
COL12A1, COL6A3, COPS7B, CSNK1E, CTBP2, DPYSL2, ELP3, FBXO7, FCGRT, FKBP1A, FRYL, GFPT1, GNPAT, GPR132, HLA-DRB1, HLA-DRB3, HP1BP3, HS2ST1, HSPA13, IRF2BP1, ISG20L2, ITGA5, ITPK1, KDM3B, KIF20A,
KIF4A, KMT2D, LEF1, LOC105375686, LRP8, LYPLAL1, MBD1, MBIP, MDN1, NARS2, NRP1, NT5C2, OTUD7B, OVCA2, PIEZO1, PNO1, POC1B, PRKRA, PRPF39, PSMB8, PYM1, RAB3GAP2, RAD9A, RANBP6, RETSAT,
ROCK2, SCYL1, SRBD1, STMN1, TAX1BP1, TDP2, TIMELESS, TMEM245, TMEM263, TRAFD1, TRIM26, TRIM33, TRMT2B, TTN, TXNDC9, TXNL1, UBE3C, UBN1, UFC1, UHRF1, USP9X, ZMYND11

Gene set: NCI-H1648
cell line derived from Non-Small Cell Lung Carcinoma Metastasis (Cell Model Passports, SIDM00746)
Link: https://cellmodelpassports.sanger.ac.uk/passports/SIDM00746
